SIX1 (SIX homeobox 1)
Homo sapiens, ChEA3 tissue library, brain

Content: genes co-expressed with the factor in samples of this tissue

Co-expressed genes (300):
PRKAG3, OR8H2, RP11-536C10.20, YRDCP3, OR4A7P, LCE6A, RP11-551G24.3, TEX44, KRT8P9, AC009237.10, AC092580.1, REXO1L3P, CLCNKB, AC008069.2, CH17-13I23.2, DUX4L17, OR4N1P, RP13-492C18.2, NXPE4, RP11-1223D19.1, AP000647.3, TRAV1-2, RP11-680E19.2, ITGBL1, NBPF6,
UBE2V1P1, NID2, GRM8, CFH, ACTG1P4, RP11-111A24.2, DNAJB4, EHD2, AC108938.5, IGFBP4, IGFBP1, CLCNKA, CD248, NID1, ZNF300P1, TBX18, FBN1, RP11-536C10.12, DDR2, SOST, COL1A1, ANPEP, FOXC2, FN1, CPA4,
FOXC1, IL1R1, PHLDA2, CAVIN1, TGFBR2, LURAP1L, TBX5, CCDC80, ISLR, ADAMTS2, PTGER2, ABI3BP, KPNA7, BNIP3P36, CLIC4, SPATA31D1, SOX5P1, XPNPEP2, FSTL1, PRR13P2, MYOF, COL1A2, COPZ2, RP11-57B24.2, NPIPA3,
HMGB1P46, TRAM2, TPM4, CAV1, STC2, CTB-167G5.3, NFKBIZ, PDGFRB, LOX, OLFML2A, SLC16A3, COL7A1, ITGB1, LAMB1, RPS27A, NBN, TPM2, PTGER4, PIK3CA, CCN1, RELA, LAMC1, KANK2, QSOX1, TWIST1,
RP3-391O22.3, TES, CALR, RRBP1, WDR1, SIX2, COL5A2, A4GALT, AHR, SNED1, ALX1, CYP1B1, VCL, FAP, TLN1, EDNRA, COL6A3, EFEMP2, LAMA4, LAMP1, SHC1, P4HB, MEOX2, DUSP5, ACTN1,
SLFN5, SOCS5P5, ZNF469, PERP, EMILIN1, AFAP1, GJD3, COL8A1, CSPG4, CXCR4, LTBP2, MXRA5, ETS1, CD160, PXDN, COL12A1, AOX1, PCOLCE, MRGPRF, NIBAN2, CREB3L1, COL13A1, MYH9, PEAR1, MEGF6,
ABCC1, LOXL2, SEC24D, RP11-432M8.11, KLF2, NPR3, ALCAM, OSMR, PDIA3, LEPR, INHBA, PLP2, PRRX1, SEMA3F, SNAI2, ESYT1, RTL3, MYO1C, SLC38A2, RBMS1, TGFB1, COL6A2, EIF3B, CLEC3B, MEDAG,
STRA6, GREM1, DAB2, LASP1, MYL9, CACNA1S, RP11-432M8.9, SEC61A1, FOXL1, FBLN2, CD109, RP13-685P2.8, SERPINH1, MVP, POM121L9P, COL11A1, NTRK1, LAMA2, TAP2, RP11-147I3.1, RCN3, PAPSS2, FAM234B, ADGRA2, MSN,
ELP4, LGALS1, RUMY4, TNPO1, PRSS44P, RP11-432M8.17, ENG, COL5A1, TNFRSF1A, GBP1, C7, TNFSF18, MLPH, TRAFD1, RP11-321E2.10, UBE2Z, TIMP1, S1PR3, SMS, SCARF2, TNFAIP6, FRMD6, MMP23A, SRGN, MBD3L3,
NNMT, PALM2AKAP2, TSPAN4, CAPN12, CCN2, ADAMTS15, SPARC, EIF4G1, THBS1, PIEZO1, ACOT2, MARVELD1, ACLY, ERGIC1, DCN, EMILIN2, TWIST2, VASN, COL6A1, NT5E, FKBP10, RP11-321E2.13, IGFBP7, TIMP2, PLOD2,
TBCAP3, PYGB, SYDE1, BCL9L, COL4A1, CDH11, RP11-637O19.3, S100A11, CKAP4, LOXL1, MYOCD, CLMP, ELK3, CAP1, PLOD1, CRIM1, SGMS2, SERPINE1, BMP1, WNT16, WDFY2, GRP, IGFN1, CDSN, ACTN4,
ITGA1, CAV2, EPSTI1, ALDH1L2, KLHL17, DSTN, SHOX2, ASS1, FBLIM1, CXCL1, CD151, ADAM12, ITGA5, EMP3, CEMIP, GANAB, IGF2R, PGA5, LMO7, RP11-432M8.13, ARSJ, TMEM92, CPAP, KRT8P36, TNFRSF10D
